Emx1 (empty spiracles homeobox 1)
Mus musculus, RegNetwork

Targets (16):
- Ccnb1ip1 (cyclin B1 interacting protein 1)
- Gata6 (GATA binding protein 6)
- Gtf2a1 (general transcription factor II A, 1)
- Gtf2a1l (general transcription factor IIA, 1-like)
- Hnf1a (HNF1 homeobox A)
- Hnf4g (hepatocyte nuclear factor 4, gamma)
- Id3 (inhibitor of DNA binding 3)
- Irf7 (interferon regulatory factor 7)
- Irf9 (interferon regulatory factor 9)
- Kdm4b (lysine (K)-specific demethylase 4B)
- Meis2 (Meis homeobox 2)
- Otx2 (orthodenticle homeobox 2)
- Spdef (SAM pointed domain containing ets transcription factor)
- Spi1 (Spi-1 proto-oncogene)
- Tlx1 (T cell leukemia, homeobox 1)
- Vdr (vitamin D (1,25-dihydroxyvitamin D3) receptor)
